trehalose metabolic process
Candida albicans SC5314, Gene Ontology annotations

The chemical reactions and pathways involving trehalose, a disaccharide that consists of two molecules of glucose and is isomeric with sucrose.

Identifier: GO:0005991
Synonyms: mycose metabolic process; mycose metabolism; mykose metabolic process; mykose metabolism; trehalose metabolism
Parent terms: is a disaccharide metabolic process
Child terms with annotated genes: trehalose biosynthetic process (4); trehalose catabolic process (2)
Aspect: biological process
Evidence codes: IEA electronic annotation

Genes annotated directly (3):
- TPS1 (alpha,alpha-trehalose-phosphate synthase (UDP-forming) TPS1): acts upstream of or within, IEA
- NTH1 (alpha,alpha-trehalase NTH1): acts upstream of or within, IEA
- TPS2 (trehalose-phosphatase): acts upstream of or within, IEA

Further genes annotated to more specific terms (3):
- ATC1 (alpha,alpha-trehalase)
- TPS3 (trehalose 6-phosphate synthase/phosphatase complex subunit)
- UGP1 (UTP glucose-1-phosphate uridylyltransferase)
